TG(16:1(9Z)/18:2(9Z,12Z)/18:2(9Z,12Z))[iso3]
Homo sapiens, Harmonizome dataset HMDB Metabolites of Enzymes

Link: http://www.hmdb.ca/metabolites/HMDB05446
Set type: metabolite
Association: protein-metabolite associations by manual literature curation
Measurement: association by literature curation

Genes (30):
APOC2, CEL, CES1, CPT1A, CPT1B, CPT2, DGAT1, DGAT2, GPAT3, LIPA, LIPC, LIPE, LIPF, LIPG, LPL, MGLL, MOGAT1, MOGAT2, MOGAT3, MTTP, P4HB, PLB1, PLIN4, PNLIP, PNLIPRP1,
PNLIPRP2, PNLIPRP3, PNPLA2, PNPLA3, PNPLA4
